# negative regulation of immature T cell proliferation

Organism: Mus musculus
Source: Gene Ontology annotations
Aspect: biological process
Evidence codes: IEA electronic annotation; ISO sequence orthology

Any process that stops, prevents, or reduces the frequency, rate or extent of immature T cell proliferation.

Genes annotated directly (1):
- Gnrh1 (gonadotropin releasing hormone 1): involved in, ISO; IEA

Further genes annotated to more specific terms (5):
Bmp4, Cdkn2a, Erbb2, Ihh, Tmem131l

Identifier: GO:0033087
Parent terms: is a regulation of immature T cell proliferation; is a negative regulation of T cell proliferation
Regulates: negatively regulates immature T cell proliferation
Child terms with annotated genes: negative regulation of immature T cell proliferation in thymus (5)
